GO term: cellular response to ethanol
Species: Homo sapiens
Database: Gene Ontology annotations
Description: Any process that results in a change in state or activity of a cell (in terms of movement, secretion, enzyme production, gene expression, etc.) as a result of an ethanol stimulus.
Identifier: GO:0071361
Parent terms: is a response to ethanol; is a cellular response to alcohol
Aspect: biological process
Evidence codes: IDA direct assay; IEA electronic annotation

Genes annotated directly (3):
- ADCY7 (adenylate cyclase 7): involved in, IDA PMID:12454008; IDA PMID:17760784
- GLRA1 (glycine receptor alpha 1): involved in, IDA PMID:25973519
- GLRA2 (glycine receptor alpha 2): involved in, IDA PMID:23895467

Genes annotated directly: involved in, IEA (9):
- CCL7 (C-C motif chemokine ligand 7)
- CYBB (cytochrome b-245 beta chain)
- DNMT3A (DNA methyltransferase 3 alpha)
- DRD2 (dopamine receptor D2)
- PNOC (prepronociceptin)
- PRKAA1 (protein kinase AMP-activated catalytic subunit alpha 1)
- SLC23A2 (solute carrier family 23 member 2)
- SOD2 (superoxide dismutase 2)
- SPI1 (Spi-1 proto-oncogene)
